# Crotonase superfamily

Organism: Homo sapiens
Source: Harmonizome dataset InterPro Predicted Protein Domain Annotations
Set type: protein domain
Association: protein-protein domain associations by sequence similarity to domain signatures
Measurement: association by computational motif search

Genes (14):
- AUH (AU RNA binding methylglutaconyl-CoA hydratase)
- CDYL (chromodomain Y like)
- EHHADH (enoyl-CoA hydratase and 3-hydroxyacyl CoA dehydrogenase)
- CDY2B (chromodomain Y-linked 2B)
- ECI2 (enoyl-CoA delta isomerase 2)
- ECI1 (enoyl-CoA delta isomerase 1)
- ECHDC1 (ethylmalonyl-CoA decarboxylase 1)
- ECHDC3 (enoyl-CoA hydratase domain containing 3)
- ECHDC2 (enoyl-CoA hydratase domain containing 2)
- HADHA (hydroxyacyl-CoA dehydrogenase trifunctional multienzyme complex subunit alpha)
- ECHS1 (enoyl-CoA hydratase, short chain 1)
- CDYL2 (chromodomain Y like 2)
- CDY1B (chromodomain Y-linked 1B)
- ECH1 (enoyl-CoA hydratase 1)

Link: https://www.ebi.ac.uk/interpro/entry/IPR001753
